retinal detachment
Mus musculus, Rat Genome Database disease ontology annotations

Separation of the inner layers of the retina (neural retina) from the pigment epithelium. Retinal detachment occurs more commonly in men than in women, in eyes with degenerative myopia, in aging and in aphakia. It may occur after an uncomplicated cataract extraction, but it is seen more often if vitreous humor has been lost during surgery. (Dorland, 27th ed; Newell, Ophthalmology: Principles and Concepts, 7th ed, p310-12).

Identifier: DOID:5327
Synonyms: Retinal Detachments; Retinal Pigment Epithelial Detachment
Parent terms: is a retinal disease
Child terms with annotated genes: Knobloch Syndrome (4); Persistent Hyperplastic Primary Vitreous, Autosomal Recessive (2); Spondyloocular Syndrome, Autosomal Recessive (1); Rhegmatogenous Retinal Detachment, Autosomal Dominant (1)
Evidence codes: IAGP association of genotype and phenotype; IEP expression pattern; IMP mutant phenotype; ISO sequence orthology

Genes annotated directly (39):
- Map1lc3a (microtubule-associated protein 1 light chain 3 alpha): IEP PMID:26093278
- Edn1 (endothelin 1): ISO PMID:23974951
- Pclo (piccolo (presynaptic cytomatrix protein)): ISO from ClinVar PMID:25741868
- Tnfrsf1a (tumor necrosis factor receptor superfamily, member 1a): IMP PMID:21402953
- Hp (haptoglobin): ISO from CTD PMID:16597321
- Nf2 (neurofibromin 2): ISO from ClinVar PMID:25741868
- Aifm1 (apoptosis-inducing factor, mitochondrion-associated 1): ISO PMID:11290545; ISO from CTD PMID:18497877
- Rho (rhodopsin): ISO from ClinVar PMID:10967073
- Ikbkg (inhibitor of kappaB kinase gamma): ISO from ClinVar PMID:25741868
- Crebbp (CREB binding protein): ISO from ClinVar PMID:25741868
- Bnip3 (BCL2/adenovirus E1B interacting protein 3): IEP PMID:26093278
- Vmn2r17 (vomeronasal 2, receptor 17): ISO from ClinVar PMID:25741868
- Fas (Fas cell surface death receptor): ISO PMID:15557468 | treatment, ISO PMID:17923548
- Ntrk1 (neurotrophic tyrosine kinase, receptor, type 1): ISO PMID:18097183
- Col9a3 (collagen, type IX, alpha 3): ISO from ClinVar PMID:20301302
- Casp8 (caspase 8): treatment, ISO PMID:28633009
- Ifna2 (interferon alpha 2): ISO from CTD PMID:15951019
- Casp3 (caspase 3): ISO from CTD PMID:18497877
- Apaf1 (apoptotic peptidase activating factor 1): ISO from CTD PMID:18497877
- Kras (Kras proto-oncogene, GTPase): ISO from ClinVar PMID:25741868
- Epo (erythropoietin): ISO PMID:17882708 | treatment, ISO PMID:22020175
- Apoa4 (apolipoprotein A-IV): ISO PMID:19081814
- Col2a1 (collagen, type II, alpha 1): ISO from ClinVar PMID:16752401; ISO PMID:22574936; ISO from CTD PMID:8317498
- Il6 (interleukin 6): ISO PMID:1800167; ISO PMID:21978265
- Tnfrsf1b (tumor necrosis factor receptor superfamily, member 1b): IMP PMID:21402953
- Ctnnb1 (catenin beta 1): ISO from ClinVar PMID:25741868
- Fgfr1 (fibroblast growth factor receptor 1): ISO PMID:10670490
- Chd7 (chromodomain helicase DNA binding protein 7): ISO from ClinVar
- Ccl2 (C-C motif chemokine ligand 2): IMP PMID:17284607; ISO PMID:19139725
- Cfh (complement component factor h): susceptibility, ISO PMID:18515590
- Jak2 (Janus kinase 2): ISO PMID:22251399
- Fbn1 (fibrillin 1): ISO from ClinVar PMID:11700157
- Cryba1 (crystallin, beta A1): ISO PMID:26303524
- P3h2 (prolyl 3-hydroxylase 2): ISO from ClinVar PMID:24172257
- Casp9 (caspase 9): ISO from CTD PMID:18497877
- Epor (erythropoietin receptor): ISO PMID:17882708
- Prkcq (protein kinase C, theta): IAGP from MouseDO; ISO from CTD PMID:26978024
- Crb1 (crumbs family member 1, photoreceptor morphogenesis associated): ISO from CTD PMID:11389483
- Tnf (tumor necrosis factor): IMP PMID:21402953 | treatment, ISO PMID:21402953

Shown not to apply (1):
- Cfh : no association, ISO PMID:18515590

Further genes annotated to more specific terms (7):
- Atoh7 (atonal bHLH transcription factor 7)
- Col18a1 (collagen, type XVIII, alpha 1)
- Pak2 (p21 (RAC1) activated kinase 2)
- Slc16a2 (solute carrier family 16 (monocarboxylic acid transporters), member 2)
- Slc19a1 (solute carrier family 19 (folate transporter), member 1)
- Tspan12 (tetraspanin 12)
- Xylt2 (xylosyltransferase II)
